# PRDM2 (PR/SET domain 2)

Organism: Homo sapiens
Source: ChEA3 tissue library, hematopoietic
Content: genes co-expressed with the factor in samples of this tissue

Co-expressed genes (300):
RP5-1174J21.2, ZBTB6, TDRD3, NKX6-3, SLC44A3, ASB13, FBXO41, IQCK, LRRC26, RP11-460N20.3, AK3P3, HMGB1P31, TAF9BP1, SMG1P2, MRFAP1L1, CHD1, MAP2K4P1, GHC-210E9.2, RP11-508N22.11, PLIN5, OLA1P2, ACTP1, CR848007.5, LINS1, RPL31P57,
CR769776.3, RP4-777G9.1, SELENOT, CTC-550M4.1, JMJD1C, EDEM1, RNFT2, TRAJ8, ISCA1, WBP2NL, ZNF101P2, PHLDB2, NFKBID, ARGFXP2, RP11-659P15.2, ATXN1L, TRABD, NPPC, RP11-805L22.2, IFNAR2, EZR, DUSP26, ARHGDIG, SLC35D1, RPL15P21,
FBXW4P1, TMEM263, SMG1P5, HLA-DRA, OFD1, AP1S3, SNX21, ALDH5A1, TNFRSF13C, RAD17P1, CNR2, ZSCAN16, BTBD7, COBL, METAP1, MMUT, RP11-15H20.8, ZNF608, SYNE3, RP11-484D2.3, SLC43A2, RP11-611O2.3, TMEM78, FRS2, RPL7AP15,
TIAM2, CEP164P1, BANK1, IGHV5-78, SNRPGP12, RP4-728D4.3, PHACTR1, RP11-99A14.1, TP53AIP1, VPREB1, ASPG, CCDC40, ENGASE, USP7, PRR13P3, RP11-263C16.2, RP11-268I9.1, ELK4, NIPA2P5, MDM4, RP11-728D14.6, TRMT61B, EXOGP1, RP11-23E10.4, LRP2BP,
PIK3C2B, XXBAC-BCX105G6.12, CAMKK1, TMC7, RP11-820K3.2, OR5M12P, RBM25, KERA, DSTNP5, AKR1D1, TRMT44, AC013470.8, CTC-273B12.7, RP11-3K24.1, CCT6A3P, RP11-166O4.4, HMHB1, AC136289.1, SIRT5, CPNE5, ADRB2, BAZ2B, ZCCHC7, AP4S1, IQCB1,
RP11-407P2.1, CTRL, BCRP2, AC007347.1, AC083863.5, VIRMA, ALDH8A1, EIF1P5, MBD5, SMG1P4, GCNA, NCOA3, ODR4, SMAD2, ARAP2, EBF1, CNPY4, C16orf82, RP11-546M4.1, GNG4, MYO18A, CTRC, CLMN, RHOH, TBC1D8,
GAK, PPP3CC, HNRNPH1, DEFB127, RP5-1187M17.10, AC073264.6, SACM1L, CLEC16A, GRAMD2A, RSPH10B2, CD79A, RUBCNL, RPS17P14, EP300, CNN3P1, CYFIP2, RPL21P127, ANKHD1, USP42, CRYGS, RSPH10B, MX2, SNX29P2, DRAXIN, SMG1,
ZNF224, OPALIN, TCF23, CD96, ZNF969P, RP11-281O15.7, PANK3, LRRC37A3, ACE, PMAIP1, MYH3, MS4A1, AC024560.3, CREG2, MOB1A, IKZF3, ELF5, NLRP8, TMEM131L, TAPT1, SESTD1, RP11-737O24.3, KLHL24, SMG1P1, GPC2,
RP11-32B5.2, RORC, SLC39A5, RERG, NSMCE2, SLC30A2, RASGRP3, TP53INP1, SLC23A1, KLHL18, CXCR4, SIPA1L1, METTL25, RP11-114H24.4, STAMBPL1, RPS11P6, ADD3, MTO1, ARHGEF4, RP11-382D8.5, LL0XNC01-16G2.1, ZNF283, TRAF3IP2, NFE2L3P1, KCNK3,
RNF212, ZNF567, MC5R, LGSN, SDHAF4, SFPQ, MAPK13, TVP23CP2, URAD, AP000351.3, BTG1, FCRL2, SRSF3, AKR1C6P, HLA-T, ZNF354C, GLB1L3, PLEKHG1, ATM, RP11-12J10.3, SAMD8, CLK1, AC074290.1, MGAT5B, BCAS4,
BCL7A, GGT6, MLXIP, NF1P2, DENND2C, CEP76, RP11-140C5.3, AUTS2, SLC2A3P1, CD22, CWF19L2, TRBV24OR9-2, FAM221B, FBXO32, PLXNA3, ZNF341, SYP, RIMS2, NCBP3, LONRF2, ZBED5, ICOSLG, CCDC50, CCDC27, PTPN2P2,
RP5-961K14.2, NANOGP1, RASAL1, HACE1, RP11-644F5.17, GNG7, DPF1, PAN3, PRR27, FOXO1, MME, GPR82, TIA1, NDUFB9P3, LY9, GPR132, FCHSD2, FAM3C, SEPTIN14P21, TMEM198B, TFAP4, GPALPP1, TRA2A, CLECL1, PAPOLA
